# COPG1

Organism: Homo sapiens
Source: Harmonizome dataset Pathway Commons Protein-Protein Interactions
Set type: interacting protein
Association: protein-protein associations from low-throughput or high-throughput protein-protein interaction data
Measurement: association by data aggregation

coatomer protein complex, subunit gamma 1.  (NCBI Entrez Gene Database, 22820)

Genes (1715):
SURF4, HSPA12A, PSTPIP2, NONO, USO1, PPP2R1A, POLR3D, SCAMP1, MBD3, HNRNPC, UBQLN1, ATP5F1C, PDS5B, RAB5C, HYOU1, ASPRV1, LRPPRC, PRPF3, PSMA3, HSPD1, SCRIB, FN1, GAA, CSDE1, ZFPL1,
VIM, EIF4A1, RTCB, EIF2D, ILF3, COPS8, RAB13, TJP1, HGS, LRWD1, CHP1, CYRIA, ANXA5, DOCK5, DEPDC7, NR2F6, XPO6, ZNF281, ULK3, MAD2L1, KIF5C, TRAF6, PLEKHA7, RAB6A, RAB10,
HUWE1, VPS29, NIPBL, PLA2G4A, RAC2, HELLS, PPA2, WAPL, MTA2, MYO1F, RANBP1, HSP90AB2P, ACSS2, SLC25A12, GOLGB1, DCTN1, HSPA5, SEC24C, FANCD2, GRIPAP1, MROH1, ACTL6A, PIK3C2B, FKBP1A, MAD1L1,
PIP4K2C, ATP2A2, DDX5, YTHDC2, GOPC, LUC7L2, UBE2N, ABCB7, PDHB, AARSD1, DYNC1H1, G3BP2, KIF5A, TTC27, SFPQ, RPS16, CDK1, MED14, VCP, RANGAP1, TP53BP2, ACAP2, PRKACA, PDIA3, STAG2,
MYO1E, PSMD4, ELAVL1, MKLN1, CAPG, VARS1, CPNE1, RUVBL2, GTF3C4, DHX38, KIFBP, GNAI3, ACTN3, POLE, LDLRAP1, DGKK, CDSN, ZW10, FUBP1, PHB1, MAPK14, STX3, IDH3G, BIN1, DHX9,
STAG1, INTS3, ELMO2, RPL7A, KRT10, TPX2, USP24, SIPA1L3, RPN2, ATP6V1E1, LCP1, DHX40, INTS13, CALML3, NRBP1, RBM7, PSMA5, STAT3, RPL3, DNAJC9, MTA3, PUS1, GNAS, GNAT3, TTC39B,
CARD10, PLEC, FIP1L1, MDN1, ARF1, DNM1L, GPN1, CHD1L, ACTN4, ETV6, DHX15, COPS2, SNX3, AFG3L2, NCSTN, DDX17, PRKCA, USH1C, GNAO1, ST13P4, KRT77, MAP2K4, CTTN, CPT1A, PIN1,
CDK12, NDUFS2, BAG6, RAB11B, STAT1, SYNCRIP, SPTBN1, P4HB, HSPA8, PSMD6, CACYBP, SUPV3L1, VPS37B, PSEN1, CDC37, GNAL, ANXA6, PLA2G4B, ATP1A1, TLN1, EXOSC10, MYL6B, BABAM2, FANCI, CNOT12,
RPL4, YLPM1, PLOD3, ATP2B3, STEAP3, IRS4, AHCYL2, PSMD2, COPS5, NRAS, COLGALT1, SMG1, PCBP2, RAP2C, IMPDH2, DLST, ASNS, PFN1, MED16, NSUN5, UBN1, MAPKAPK3, KRT4, HASPIN, EPS8L2,
STX5, ATP2B2, CBS, EXOC1, GBF1, VTI1A, ARGLU1, TSG101, EIF4A3, NR2C2, ANXA1, NACC1, MATR3, MSH2, NCAPD3, SMARCA2, PPP2R2A, NRF1, SIN3A, RPL12, TUBAL3, SLX4, DOCK1, SERPINB8, SLK,
DIMT1, ARID1A, STAM, GTF3C2, PSME4, SPEN, HSP90AA1, PRDX6, AP3B1, SFXN3, STAMBPL1, RAC1, PRAF2, MAPKAP1, CHMP1A, PPP5C, MYO6, VAMP7, WDR11, LPCAT2, PTK2, MVB12A, ARF5, INTS12, ALDOC,
THRAP3, SCYL2, ZNFX1, SENP3, TKFC, GFPT2, DPP3, KYNU, ARHGAP4, DPM1, LARS1, CHD7, ZWINT, CLP1, PPP1R9B, EPB41L3, KARS1, ASAH1, BRD2, NUDT21, IDH3B, ATG7, ANXA11, NF1, ATP6V1C2,
TUBA1A, CHERP, RABAC1, ACLY, SEPTIN11, CALR, SCFD2, KLC1, ATP6V0C, PKN2, BRD7, PPP1CB, SMARCC2, ATXN10, CDC5L, EPHA2, NELFB, CCT3, USP39, CAMK2D, OAT, GLMN, HSP90B1, SFI1, ARAP1,
MYH10, ASS1, ETFA, SEH1L, HNRNPM, RBM4, SDF4, DIDO1, ACSL4, MYO7B, KLC2, POGZ, TUBA1C, BUB3, NUP107, JAK1, PFKFB2, FAR1, PFKM, UHRF1, CADPS2, IDH3A, MED12, TMEM160, TTI1,
GATAD2A, CAP1, CLIC1, USP9X, PHGDH, RPL19, PPT1, PELO, CSE1L, FNTB, ATP1A3, MYC, EPS8L3, PRP4K, MAPK8IP3, DNAJA2, ALDH2, HLA-A, XRCC5, SRSF2, USP10, VPS25, CLTC, CNOT3, FNBP1L,
SEC31B, PICALM, MYO5C, EIF3E, ANXA9, RAB17, INTS6, KIF1A, RAVER1, EEF1A2, MSH6, LIMS1, LGALS4, RPS24, RAN, RPS6KA5, SEPTIN14, SNRPD3, GNA14, IQGAP3, SSBP1, ATP4A, DNM1, ANP32A, CDC42BPB,
COG4, RAD50, TOP1, RAB5A, RPS18, PFKP, CWC15, ARL1, SCAMP3, DDX6, PSMA2, ATP5F1B, DIAPH1, MYOF, FDFT1, CORO7, GSDME, P4HA1, BCR, DYNC1LI2, SEL1L, TALDO1, HLTF, STX4, EXOC8,
ELF2, U2AF1, RPS6KB2, PITPNA, TUBA3E, PARVB, SUGT1, FABP5, INTS1, RAB23, ARPC4, BAZ1B, CNDP2, HLA-B, HNRNPF, EEF1D, NRDC, SPTAN1, EPS8, XPOT, UPF1, CCT7, XRCC4, API5, ARFIP1,
PSMA7, FEN1, AFG2A, EXOC5, AKAP8L, EIF2B2, ELMO3, GDI2, PLEKHH1, HNRNPU, VPS33A, KTI12, GRK2, RPS6KA1, CPSF4, SNX2, MACF1, DDX3X, AP2B1, DST, UBR2, OXSR1, SEC31A, EEF1A1, LRRC47,
DPYSL2, ZFYVE1, C11orf58, PAICS, UNC93B1, FLNA, CDC20, STXBP2, GEMIN6, AP1G1, NAPG, CANX, FAF2, MOSPD2, LENG9, SSR4, RPL22, LRRC8C, AIDA, RACGAP1, EZR, XPO5, SART3, PHB2, UPF2,
AP1M2, HBS1L, ATP5MF, APEH, VAPB, F7, ALDH1B1, SNX4, DRD3, NSF, CCNT1, DDX46, CPSF1, HSPB1, ILKAP, MAGED2, SCYL1, GOLIM4, FUS, EEFSEC, RAP1A, CTPS1, LRRC40, ELP1, XPO1,
PCNA, TAF9, PGM2, SRRM2, CTSD, MCM5, TIMM50, STAB1, TMED10, IGLC1, STRN3, SRPRA, AURKB, RAD21, CTNNB1, UCHL3, ABCF1, POLR3E, TMED9, VAV2, PLEKHF2, RAB11A, ZBTB7C, SIGMAR1, NDUFA8,
BLOC1S5, VPS18, XRN2, ORC2, IPO8, RALY, EFTUD2, GFPT1, SEC22B, RPS11, ALAD, NIF3L1, USP48, YY1, ARHGAP35, SWAP70, DNHD1, HARS1, KIF27, SEPTIN7, SRSF5, NRG1, SMC3, COPB1, ADNP,
KIF5B, XPO7, SF3B3, SEPTIN9, ECSIT, ECPAS, TXLNA, DNM2, RPL24, ATP1A2, DTD1, DDX47, PSMB3, GDI1, FASN, EIF2B3, ANAPC2, PPM1D, PDXK, LDHA, SMAD2, ATL2, NAP1L1, UNC45A, PKM,
MYH11, MYO9B, UBE3C, PRKCI, HSPH1, PLRG1, RCC2, PFAS, KPNA1, GAPDH, ACTG1, SRSF3, VSNL1, ALDH18A1, FLOT1, AGR2, MMS19, RHOQ, WASHC2A, GNE, OLA1, RTN3, ACACA, SMC1A, HDLBP,
RUFY1, SCFD1, SEPTIN2, ATP1A4, KEAP1, TELO2, ARL2, TARS1, STARD10, KRT18, ATR, ECT2, UQCRC2, KDM1A, XRCC6, MAPK8, RHOT2, RARS1, RNH1, NBN, PLS1, SLC25A33, SMC2, BZW1, NDUFA5,
SGTA, RAB9A, TRAPPC3, ARHGEF10L, MRE11, SRP54, NIBAN1, TXN, NAT10, CCN1, H2BC13, PLCB3, TLE3, TRMT1L, CCT6A, MAP7, CHI3L1, AASS, STARD5, SNAPC4, HAT1, ATP2B4, TRIP12, PWP1, BCCIP,
EIF2S1, CHD3, PSMD12, MCMBP, PUF60, FHOD1, ALB, COPZ2, PDLIM7, RFC2, FAF1, ATL3, ARF4, TECR, KPNA3, TARDBP, SLC1A5, JUP, CNPY3, ARL6IP1, SYK, SRP68, ATAD1, ALDOA, PCBP1,
CDIPT, NUF2, HNRNPA2B1, BUB1B, SNW1, CDK4, SLC25A11, VDAC2, DNMBP, PRPS2, KTN1, DNAJA1, SYNE1, RASL11A, CCNB1, CCND1, LAS1L, CCT4, ANAPC7, RAB33B, MYO15B, LRP10, SMC4, ARHGEF10, MX1,
SNX12, TNPO2, DOCK6, RSU1, CSTF3, EIF3I, SQSTM1, VIPAS39, SAR1A, NME2, MVP, PPBP, MCM2, NPM1, SHROOM3, EXOC7, URGCP, DDX19B, MORF4L2, PBRM1, SRSF1, ANXA3, MSN, GNAI1, TUBB4B,
NELFCD, UBE2O, WDR77, HIP1R, ATP2A1, CDK3, SNRPB2, HLA-C, AHCYL1, VAMP3, EIF3H, IGHA1, DNAJA3, RPS25, RPL13, PTPN1, RBMX, PABPC1, CSNK1A1, PABPN1, INTS8, ACTG2, PAK1, SCCPDH, RNGTT,
DSC1, CCDC50, TSC22D4, BUB1, DDX1, FGD4, PRKCD, NUP153, ARHGDIB, WDR5, PSMB2, CNOT11, MAPRE1, HDAC1, ATAD3A, QARS, AHNAK, AGPAT5, SNX13, IST1, PPIA, ATIC, HNRNPA1, NUCLEOLIN, LRRC1,
PRMT1, PPP4R3A, NCAPG, GSN, RAP1GDS1, CAT, MYL12B, RBX1, SNRNP40, GRB2, HNRNPD, SCAF8, STK24, TRRAP, ANKRD11, PSMD3, FLG, HIRA, KIFC1, IKBIP, SHOC2, CLASP1, HSPA9, ERCC6L, EIF2S2,
PRDX3, H2AX, VWA8, NHERF1, PNN, ZNF638, EIF2B4, NOMO1, USE1, VPS33B, PTP4A1, NTPCR, GET4, DDX19A, IMMT, BRIX1, SLC34A2, BRD4, VPS28, PTGES3, DMAP1, MRPS22, CKAP4, GNB1, GLYR1,
BLOC1S6, PPP2R2D, PFKL, VCL, CYFIP1, ACTN2, CES2, PPFIA1, EIF4G3, RAB7A, GALK1, UBE2L3, OPLAH, EIF4G2, LMNA, VPS51, FERMT2, YWHAB, TAF5L, CDK5, RPP30, HCFC1, EDC4, VPS26A, SMN2,
CHTF18, DHCR24, CLGN, SRSF4, PCK2, SNPH, GOT1, GCN1, PRPF40A, CNOT1, PRKAB1, NCOR2, TCP1, TUBB3, FKBP8, SF3A3, MAP2K2, NUP133, MINPP1, DHX16, CCT8, STX12, TANC2, SNF8, DDOST,
PARP1, PSMB4, STX18, RPS3, SNRPA1, KNL1, SNAP23, SRP14, SRSF6, RALA, NCKAP1, DAGLB, SNUPN, CDC16, TUBGCP4, TUBA3C, GTF3C5, PARP4, PIK3R1, BID, TAPBP, SH3BP1, PCNT, POLD1, PSMC6,
RBM15, COPS3, RIMS1, FBXW7, DTYMK, CUL4B, HDHD5, SGK3, RACK1, PPP2CB, EHD4, ADK, PLIN3, KIF4A, FBL, EIF3L, PRCC, THOC2, FLNC, SF3B1, DDX39B, BAZ1A, BRF2, TAP2, HADHA,
KCTD12, TRUB1, TPR, PLEKHA5, IKBKG, BET1L, ILK, DSTN, FUOM, PDCD6IP, NOP56, TNFAIP2, DCTN3, THOC1, THAP1, HACL2, DDX39A, MTHFD1, MLKL, FRMPD3, ATP2A3, WASHC5, PMS2, TAF12, ETF1,
MAPK3, SLC30A9, SMARCE1, NSDHL, EXOC6, SREK1, PAK4, ESYT2, NIPSNAP2, GEMIN4, TRIM24, PPP1CA, CDC23, COPA, ARHGEF1, CISD2, CPSF6, ANPEP, HNRNPK, CLINT1, GPI, VRK1, CPSF3, NFKB2, POLR2A,
KPNA2, KHSRP, RPS10, SERPINB4, AP1B1, PPP2R3A, SNRNP70, TIMM44, COPS6, PDCD6, PTPN14, HSP90AB4P, G6PD, PSMC3, PLS3, LMO7, WIZ, IDH1, IGKV1-5, NUDC, EHMT1, PARVA, ASPSCR1, CHMP2A, ELMO1,
CHD8, PLEKHA2, TBL1XR1, SYMPK, AKAP8, SEC61B, RPN1, PLEK2, SHB, MSH3, NACA, U2AF2, KRT19, OTULINL, RPS6KA4, SF3A1, IQGAP2, RPS19, DRD1, PABPC3, TOM1, PCF11, LMAN2, POLR1C, UBD,
TUBB2A, MDH2, VPS36, ERGIC3, BCLAF1, RBM45, SLIT2, DDX41, CS, NUDCD1, SRRM1, TLN2, TPI1, MAZ, CLTCL1, EIF4A2, RPL36, RNPEP, RIOK1, CCT5, RANBP17, ZNF326, RPS2, DNAJC13, SERPINB5,
UBE2M, U2SURP, STOML2, PRR4, NUP93, CTPS2, TNFAIP8, ATP6V1A, ERGIC1, RAP2B, PYGB, ALYREF, TUBB8, UBA7, CPNE3, GTF2I, DNM3, SLX4IP, PLCD3, MAGEE2, RFX5, RBBP7, SLC25A13, KIF11, CAPN2,
DHCR7, ATP6V1B2, RANBP2, RAB21, BPNT1, TF, PDIA4, ERCC4, TTK, ATP6V1H, AIMP1, SCARB2, TUFM, TKT, SF3B2, CCT2, MORF4L1, TRAP1, GNA12, TAOK1, RAB8A, OPA1, CUL3, PUM2, RALB,
RNF130, ERAL1, DDX23, CAB39, AQR, DSP, TPM3, AP3D1, CYRIB, EPPK1, UMPS, PELP1, VPS35, COPS7B, IGF2BP1, KIF2C, CKAP5, OSBPL10, ILF2, POLR2B, SERPINH1, ARRB1, DIAPH3, TRIM21, PDS5A,
RIF1, XPO4, MELK, SMAD4, KNTC1, RAB43, ARHGEF2, CLTA, GCDH, IPO9, HSPE1, EIF3G, DNAAF5, ACTA2, CUL4A, ARFGEF2, SDHA, COPB2, IKBKB, COASY, YEATS4, DCPH1, BCL7C, PRPF8, RBBP5,
TSC22D1, SND1, BCAP29, EXOC4, RPL18, LGMN, PSMC1, FIG4, CASK, EBNA1BP2, HNRNPA3, UBA5, PGAM5, ENAH, SEPTIN10, HSPA6, ACTN1, HNRNPAB, COPS7A, PPP6C, INPP4B, HEBP2, SET, KHDRBS1, ERGIC2,
MCM4, ADAM10, ARHGAP8, LONP1, RFC3, COMMD3, LAP3, MPP2, XRN1, GARS1, ATP6V1G1, EXOC3, TOX4, DCTN2, TEC, TAGLN2, CALML5, SRSF11, SUMO1, PSMC5, SNX1, TUBGCP3, UGDH, MAX, ACO2,
SHC1, HSPA1B, PTBP3, NUP37, CPSF2, TOP2A, WDR33, ACTC1, RUVBL1, NOLC1, CAD, SEC23B, ERBB4, HNRNPA0, NCOR1, TM9SF1, PSMD1, PTBP2, VASP, COG6, GPS2, CHMP5, DHX8, BCAS2, TP53I3,
LASP1, MAP2K3, PTBP1, RBM39, APEX1, DHX33, IPO13, GART, ARHGAP1, EIF4ENIF1, SIRT7, BZW2, PDCD4, NSMCE3, STX17, AHCY, ATP6V1C1, SEC23A, MYO1B, NCAPH, MYO9A, HADHB, SKP1, HDAC2, CSNK2A2,
METTL13, RXRB, RAB14, SRSF7, GPRC5A, COPS4, RAF1, GANAB, TUBB, HOOK1, ENO1, IPO5, UBL4A, SRP19, ERCC1, PTK2B, MLF2, NCAPD2, EXOSC6, CEPT1, SF3A2, SEPTIN8, CFL1, FYTTD1, HSP90AA2P,
RAB18, CNOT10, NUP50, PRXL2A, CAPZA2, LPCAT1, PRPF6, CENPV, USP15, BABAM1, PRMT5, SQOR, ATP6V1D, TUBB1, TBC1D4, GSK3B, ZYX, NPEPPS, HEATR3, SNX5, PRKAR2A, DRG1, RSF1, CTNNA1, AGK,
PSMA4, TXLNG, BRD8, MYH9, PITPNB, RAB2A, HIGD1A, SSUH2, RABGAP1, AURKA, DDX20, EPB41L2, TPT1, STXBP3, TMX1, RAB3GAP1, CARS1, ACTR1A, DDX21, PPIB, EIF2B5, COPG2, GATAD2B, RANBP9, PLK1,
FBXW8, BCAP31, DNAJB6, RABL3, PSMC4, ATM, RABEP1, SMARCD1, GNAI2, PPP1CC, IGHM, SMARCC1, TMOD3, ABCF3, TUBGCP2, NADSYN1, RABL6, RRM1, ANP32B, SNX14, NEK9, PUM1, MED4, CDC42, SYNE2,
KIF20B, RFX1, VPS16, IGF2BP2, MYO1C, CDK2, EIF3F, EEF2, PSMB5, TAF15, GIGYF2, GNB3, SETX, RFC4, ACTB, EWSR1, SUMO2, MAP2K7, TRIP13, HP, CSK, TNPO1, KLC4, SLC7A5, PSMD7,
YWHAE, UBXN1, RBBP4, CDK9, SLC25A24, S100A8, BTAF1, CDKN2AIP, WDR1, PRKAG1, KPNB1, SNRPE, WASF2, HTT, EFHD2, SART1, COG1, PPM1A, YWHAQ, GRK3, DYNC1I2, SHMT2, RBM14, PRDX2, ANXA4,
PURA, CYFIP2, ACTR2, CDC73, ZC3HC1, ATP2B1, M6PR, VAC14, WRNIP1, EIF2S3, ARHGEF7, PPP2CA, PLEKHG3, CHEK1, SMCHD1, MYH14, HSP90AA4P, TUBB4A, SERPINB6, EIF5B, VPS45, DCAF1, KRT8, HNRNPH1, RPS6KA3,
ERLIN2, RPLP0, DDX52, GOLPH3, RPS6KA2, ATP6V0D1, RAB35, CNN2, KPNA4, SCAMP2, RHEB, SLC25A1, DOCK2, ZNF121, TRIM25, MCM7, NEDD4, NIBAN2, RPL31, ORC3, LAMP1, SYNJ2BP, DARS1, TPM1, RBM10,
RHOT1, SPECC1L, ACOT8, PSMD14, PDIA6, GTPBP4, PSMD11, RAPGEF4, POLR2E, GNA11, PTER, ALDH1L2, ABR, IQGAP1, CD9, SUCLG1, WDR18, EIF4G1, LGR5, LANCL1, TFRC, IARS1, ITPK1, PKP3, FERMT1,
MTREX, UBC, GMPS, EEF1G, ADRM1, VAMP8, GTF3C1, UBE2S, UBR5, MARK2, PLOD1, HTATSF1, ATAD3C, MLH1, PKLR, RPL8, NUMA1, SARS1, PSMD13, GOSR2, TUBG1, RMND1, PRDX1, GPA33, EIF2B1,
HMGB1, DDB1, RAB19, PIK3R4, PGK1, OGDHL, AARS1, SLC3A2, RNF32-DT, EXOC2, MCM6, PSMB1, COPE, HNRNPR, RPL23A, ACOT11, UBA1, KIF21A, BET1, CDC27, RRAS2, OGDH, IRAK1, NDC80, SUPT16H,
CPSF7, NFIC, PTGES2, RPS13, NR2F2, MED12L, UCHL5, C1QBP, IPCEF1, CHD4, AFG2B, DPF2, RBM17, EP400, OTUB1, ARL8A, SF3B4, PPP1R7, YWHAZ, CCDC22, LRCH4, PRKACB, TUBA4A, ERCC3, ANAPC1,
RNF2, MOGS, BLM, TPP1, ZWILCH, SPTLC1, VAPA, SNRNP200, AP2A1, VPS4A, HSP90AB1, CTNND1, CAPZB, TRAPPC4, LIN7C, TMPO, PRPF19, ACAA1, RAB5B, TWF1, SCP2, MRPS34, AKT1S1, PAXIP1, RING1,
NUP155, ANXA2, CUL1, MYL6, VTA1, SEC61A1, KIF2A, RHOA, DDX42, MAPK1, UBE2Q1, ESYT1, RPS14, TIAL1, CASP3, SNRPD1, ARCN1, CARD9, STX16, CAPZA1, SNRPA, SUN2, FLNB, DUSP3, ABAT,
ABCD1, RCOR1, RAD18, SASS6, TJP2, ITGB2, GULP1, TAP1, SRP72, NDUFS3, EIF3D, NCKAP1L, COPZ1, ROCK2, MAGED1, GSTK1, SERPINA1, PSMC2, PSMA1, RINT1, SEC63, NDUFS1, KMT2D, SMARCB1, SMARCAD1,
HAUS7, KANSL1, RPS7, ERLIN1, ACAD9, GTPBP1, CAND1, PDHA1, SERBP1, GOSR1, COG3, IK, RNF17, HIC2, EIF3B, SERPINB1, PRKDC, RAE1, DGKQ, PLAA, EHD1, YBX1, WASL, ANXA7, CHMP1B,
ANLN, TUBA1B, SACM1L, IDH2, OSBP, GBA1, GSPT1, IPO4, DOCK8, APBB1IP, ACIN1, YBX3, NME1, GTF3C3, ATRX, PPP2R1B, LTN1, SMARCA5, PABPC4, DYNC1LI1, ATG5, TGM3, IPO7, DDB2, VPS4B,
MARS1, TRIM28, ZMPSTE24, MTOR, GNA13, CUL2, RFC5, MAPK7, DHX29, MYBBP1A, SFT2D3, AP3S1, FIS1, RAB1A, USP8

Link: http://www.ncbi.nlm.nih.gov/gene/22820
